Disease: HYPOTONIA, ATAXIA, DEVELOPMENTAL DELAY, AND TOOTH ENAMEL DEFECT SYNDROME
Species: Rattus norvegicus
Database: Rat Genome Database disease ontology annotations
Identifier: DOID:9009147
Synonyms: CTBP1-RELATED CONDITION; HADDTS
Parent terms: is a syndrome; is a Ataxia; is a Muscle Hypotonia; is a Developmental Disabilities; is a Tooth Abnormalities
Evidence codes: ISO sequence orthology

Genes annotated directly (1):
- Ctbp1 (C-terminal binding protein 1): ISO from OMIM; ISO from ClinVar PMID:25741868
